Organism: Homo sapiens
Source: Enrichr library Rummagene kinases
Set type: gene sets mined from supplementary tables of open-access papers
Resource: https://rummagene.com/

Genes (16):
- BPI (bactericidal permeability increasing protein)
- MYO19 (myosin XIX)
- SENP1 (SUMO specific peptidase 1)
- DNAAF5 (dynein axonemal assembly factor 5)
- GRIN2A (glutamate ionotropic receptor NMDA type subunit 2A)
- LRR1 (leucine rich repeat protein 1)
- OR51E2 (olfactory receptor family 51 subfamily E member 2)
- COIL (coilin)
- EIF2A (eukaryotic translation initiation factor 2A)
- SLC16A14 (solute carrier family 16 member 14)
- MAGEC2 (MAGE family member C2)
- CIPC (CLOCK interacting pacemaker)
- ACVR1C (activin A receptor type 1C)
- IL38 (interleukin 38)
- CCDC167 (coiled-coil domain containing 167)
- SF3B1 (splicing factor 3b subunit 1)

Set: PMC10363146-41598 2023 38681 MOESM1 ESM.pdf-408-PIM1 PIM1
Study: PMC10363146
